# Lsm1-7-Pat1 complex

Organism: Homo sapiens
Source: Enrichr library Jensen COMPARTMENTS
Set type: proteins located in a subcellular compartment
Resource: http://compartments.jensenlab.org/

Genes (9):
EIF4ENIF1, LSM2, EDC3, LSM7, EIF4E, NGDN, LSM12, LSM1, LSM3
